Myeloma RPMI-8226 BTO:0000726 P003359
Homo sapiens, Enrichr library ProteomicsDB 2020

Set type: proteins with high abundance in a cell line or tissue by mass spectrometry
Resource: https://www.proteomicsdb.org/

Genes (333):
AAAS, AARS1, ABCG2, ABHD14B, ACAT1, ACAT2, ACP1, ACTR5, ADAT1, AHDC1, AK2, AKR1A1, AKR1B1, ALDOA, ALG13, ALG3, ANKRD39, ANP32A, ANP32B, ANP32E, AP1S1, AP5Z1, APRT, ARHGAP39, ARPC4,
ASF1B, ATP10D, ATP12A, ATP5PO, BARD1, BCOR, BKGD, BLVRA, C9orf43, CACYBP, CAPZA2, CASP8, CASZ1, CBFA2T2, CBR3, CCDC134, CCND2, CD320, CD9, CDC42, CEP112, CFL1, CHD6, CLIC1, CLIC2,
CMTM7, COASY, CORO1A, CORO7, COX5A, CPAP, CPNE3, CRADD, CSE1L, CSPP1, CTPS1, CYRIB, DAD1, DCTPP1, DCXR, DEPTOR, DHCR7, DHFR, DHRS11, DNAJC15, DNM3, DOP1B, DPM1, DPM3, DRG1,
DUSP22, DUT, DYM, EBP, EEF2, EIF3B, EPC1, ERP29, ETFB, EVI5, EXOC7, FAAH2, FAAP100, FAHD2A, FAM3A, FANCI, FARSA, FBXL8, FBXO11, FCER1G, FHIP1A, FHIP2B, FKBP11, FN1, FPGS,
FYCO1, GANAB, GFM1, GGT1, GLG1, GLRX, GMPS, GPD1L, GPI, GPX7, GTF2IRD1, HDDC3, HIBCH, HSD17B10, HSP90AB1, HSP90AB2P, HSP90B1, HSPBP1, HSPD1, HYOU1, ICAM1, INPP5F, IPO11, IQGAP1, IQGAP2,
ITGB5, ITGB7, ITGB8, ITPA, JCHAIN, KCTD15, KDM5A, KDM6A, KNTC1, LARP6, LATS1, LCP1, LDHB, LDLRAP1, LGMN, LMAN1, LMAN2, LMTK2, LRPPRC, LRRC59, LRRC8E, LRRK1, LSS, LTN1, LYST,
MACROD1, MAGOHB, MAN2A1, MANF, MANSC1, MARS2, MBLAC2, MCL1, MCM2, MCM3, MCM4, MCM5, MCM6, MCM7, MDH2, METTL1, MOB1A, MPC1, MPV17L2, MSH5, MTHFD1, MTR, MYG1, MYO5A, NAE1,
NAPRT, NARS1, NAXE, NCAM1, NCLN, NDEL1, NDUFB11, NME2, NME3, NPEPPS, NPM3, NTMT1, NTPCR, NUBP2, NUDT21, NUDT5, NUDT8, OGFOD2, P4HB, PACSIN1, PARK7, PARP1, PCBP1, PCBP2, PCNA,
PDCD6, PDIA4, PEBP1, PFDN5, PHF12, PHF21A, PIK3C2G, PKM, PLA2G4A, PLP2, PLXNA2, POLE3, POLI, PPIA, PPIB, PPP1CA, PPP1R14B, PRDX1, PRDX2, PRDX3, PRDX4, PRDX5, PROX1, PSME2, PTGES3,
PTPRS, PUS7, QSOX2, RAB39A, RAC1, RAC2, RANGAP1, RASAL1, RBM38, RCC2, REPIN1, REST, REXO2, RGL2, RMI2, RNF126, RNF5, RO60, RPN1, RPN2, RTN3, RUNDC1, S100A4, SARDH, SCG2,
SDC1, SEC11A, SEC11C, SEC61A1, SENP6, SET, SETD1B, SFPQ, SIK2, SLC25A10, SLC25A3, SLC37A4, SND1, SNX14, SOD1, SPCS2, SPCS3, SREBF2, SRM, SRPRB, SSR1, SSR3, SSR4, ST14, STARD13,
STIP1, SUMO2, SYNGR2, TALDO1, TBC1D8B, TBX3, TFRC, THEMIS, THUMPD2, TIAM1, TIMM8B, TK1, TKT, TMCO1, TMED9, TMEM109, TMEM147, TMEM214, TMT1A, TNPO1, TNRC18, TNRC6C, TPCN1, TPD52, TPI1,
TRAP1, TRAPPC6A, TRERF1, TSEN54, TSLIG1, TSTD1, TTC13, TTC17, TTC21B, TTC31, TTLL12, TXNDC12, TXNL1, UBA1, UBE2G2, UBE2J2, UBE2O, UCHL5, UCK2, UFC1, UNC93B1, USP40, USP7, VARS1, WRAP73,
XPOT, YARS1, YWHAG, YWHAQ, ZBTB2, ZBTB25, ZEB1, ZNF483
